microRNA set: PLEKHN1
Species: Homo sapiens
Database: miEAA, miRTarBase mature

microRNAs (1):
hsa-miR-16-5p
